# acrokeratosis verruciformis

Organism: Homo sapiens
Source: GenCC gene-disease validity submissions

Genes (1):
- ATP2A2 (ATPase sarcoplasmic/endoplasmic reticulum Ca2+ transporting 2): strong (autosomal dominant, Labcorp Genetics (formerly Invitae)) PMID:12542527 PMID:20518781; supportive (autosomal dominant, Orphanet) PMID:12542527; definitive (autosomal dominant, G2P) PMID:12542527; strong (autosomal dominant, PanelApp Australia) PMID:24336169

Identifier: MONDO:0007048
